# fetal alcohol spectrum disorder

Organism: Homo sapiens
Source: Alliance of Genome Resources disease annotations
Evidence codes: IDA direct assay; IEA electronic annotation

A specific developmental disorder and physical disorder that is characterized by physical, behavioral and learning birth defects resulting from maternal ingestion of alcohol during pregnancy.

Associated genes (39):
- AVP (arginine vasopressin): marker via orthology, IEA based on Avp (Rno)
- C3 (complement C3): marker via orthology, IEA based on C3 (Rno)
- C5 (complement C5): marker via orthology, IEA based on C5 (Rno)
- CRHR1 (corticotropin releasing hormone receptor 1): marker via orthology, IEA based on Crhr1 (Rno)
- DIO3 (iodothyronine deiodinase 3): marker via orthology, IEA based on Dio3 (Rno)
- DNMT1 (DNA methyltransferase 1): marker via orthology, IEA based on Dnmt1 (Rno)
- DNMT3B (DNA methyltransferase 3 beta): marker via orthology, IEA based on Dnmt3b (Rno)
- DRD2 (dopamine receptor D2): implicated via orthology, IEA based on Drd2 (Rno)
- EHMT2 (euchromatic histone lysine methyltransferase 2): marker via orthology, IEA based on Ehmt2 (Rno)
- GABRB3 (gamma-aminobutyric acid type A receptor subunit beta3): marker via orthology, IEA based on Gabrb3 (Rno)
- GABRG2 (gamma-aminobutyric acid type A receptor subunit gamma2): marker via orthology, IEA based on Gabrg2 (Rno)
- GRIN2B (glutamate ionotropic receptor NMDA type subunit 2B): marker via orthology, IEA based on Grin2b (Rno)
- HDAC2 (histone deacetylase 2): marker via orthology, IEA based on Hdac2 (Rno)
- HDAC4 (histone deacetylase 4): marker via orthology, IEA based on Hdac4 (Rno)
- HSD11B2 (hydroxysteroid 11-beta dehydrogenase 2): marker via orthology, IEA based on Hsd11b2 (Rno)
- IGF1 (insulin like growth factor 1): marker via orthology, IEA based on Igf1 (Rno)
- IGF1R (insulin like growth factor 1 receptor): marker via orthology, IEA based on Igf1r (Rno)
- LINC02210-CRHR1 (LINC02210-CRHR1 readthrough): marker via orthology, IEA based on Crhr1 (Rno)
- MAT2A (methionine adenosyltransferase 2A): marker via orthology, IEA based on Mat2a (Rno)
- MECP2 (methyl-CpG binding protein 2): marker via orthology, IEA based on Mecp2 (Rno)
- MIR326 (microRNA 326): marker via orthology, IEA based on Mir326 (Rno)
- MIR7-3 (microRNA 7-3): marker via orthology, IEA based on Mir7b (Rno)
- MTR (5-methyltetrahydrofolate-homocysteine methyltransferase): marker via orthology, IEA based on Mtr (Rno)
- NR3C2 (nuclear receptor subfamily 3 group C member 2): marker via orthology, IEA based on Nr3c2 (Rno)
- OPRK1 (opioid receptor kappa 1): marker via orthology, IEA based on Oprk1 (Rno)
- OPRL1 (opioid related nociceptin receptor 1): marker via orthology, IEA based on Oprl1 (Rno)
- PDYN (prodynorphin): marker via orthology, IEA based on Pdyn (Rno)
- PER2 (period circadian regulator 2): implicated, IDA PMID:31329297
- PNOC (prepronociceptin): marker via orthology, IEA based on Pnoc (Rno)
- POMC (proopiomelanocortin): implicated, IDA PMID:31329297
- PRL (prolactin): marker via orthology, IEA based on Prl (Rno)
- PSMB1 (proteasome 20S subunit beta 1): implicated via orthology, IEA based on psmb1 (Dre)
- PSMC6 (proteasome 26S subunit, ATPase 6): implicated via orthology, IEA based on psmc6 (Dre)
- PTEN (phosphatase and tensin homolog): marker via orthology, IEA based on Pten (Rno)
- RASGRF1 (Ras protein specific guanine nucleotide releasing factor 1): marker via orthology, IEA based on Rasgrf1 (Rno)
- SETD7 (SET domain containing 7, histone lysine methyltransferase): marker via orthology, IEA based on Setd7 (Rno)
- SLC25A12 (solute carrier family 25 member 12): marker via orthology, IEA based on Slc25a12 (Rno)
- SLC6A4 (solute carrier family 6 member 4): marker via orthology, IEA based on Slc6a4 (Rno)
- UBE3A (ubiquitin protein ligase E3A): marker via orthology, IEA based on Ube3a (Rno)

Further genes annotated to more specific terms (13):
- SLC13A2 (solute carrier family 13 member 2)
- TMCC1 (transmembrane and coiled-coil domain family 1)
- ANK3 (ankyrin 3)
- TMCC2 (transmembrane and coiled-coil domain family 2)
- RPS6KA1 (ribosomal protein S6 kinase A1)
- ARHGEF10 (Rho guanine nucleotide exchange factor 10)
- SLC13A5 (solute carrier family 13 member 5)
- RHOA (ras homolog family member A)
- SLC13A3 (solute carrier family 13 member 3)
- SLC13A4 (solute carrier family 13 member 4)
- SLC13A1 (solute carrier family 13 member 1)
- TEX28 (testis expressed 28)
- TMCC3 (transmembrane and coiled-coil domain family 3)

Identifier: DOID:0050696
Synonyms: FAE (fetal alcohol effects); FASD; fetal alcohol syndrome; growth retardation, facial abnormalities, and central nervous system dysfunction
Parent terms: is a specific developmental disorder; is a alcohol-induced mental disorder; is a Fetal Diseases
Child terms with annotated genes: fetal alcohol syndrome (1); alcohol-related neurodevelopmental disorder (9); alcohol-related birth defects (3)
